Organism: Homo sapiens
Source: Harmonizome dataset HPO Gene-Disease Associations
Set type: phenotype
Association: gene-phenotype associations by mapping disease genes to disease phenotypes
Measurement: association by data aggregation

Genes (367):
AARS1, ABCA1, ABHD12, ACADSB, ADK, ADSL, AFG3L2, AGA, AGL, AGPAT2, AIFM1, AIP, AKT1, ALS2, ANG, ANO5, ANTXR2, APTX, AR, ARSB, ASAH1, ATL1, ATM, ATP6V0A2, ATP7A,
ATP8A2, ATRX, ATXN1, ATXN2, ATXN3, B3GALNT2, B3GNT1, B4GALNT1, BAG3, BIN1, BMP1, BSCL2, BUB1, BUB1B, BUB3, C19orf12, C9orf72, CA8, CAPN3, CAV1, CAV3, CAVIN1, CCT5, CD59, CDKL5,
CDKN1C, CEP126, CEP57, CHMP2B, CHRNA1, CHRND, CHRNG, CLCN1, CLCN7, COASY, COL2A1, COL4A1, COL6A1, COL6A2, COL6A3, COLEC11, CPLANE1, CPT1A, CRPPA, CTNS, CUL4B, DARS2, DCAF8, DCTN1, DES,
DMPK, DNA2, DNAJB2, DNM2, DNMT3B, DOK7, DUX4, DYNC1H1, DYSF, EGR2, EHMT1, ERBB3, ERLIN2, EXOSC3, FAM111B, FBN1, FBN2, FBXL4, FGD4, FHL1, FIG4, FKBP14, FKRP, FKTN, FLNA,
FLNC, FLVCR1, FOS, FOXRED1, FRG1, FTO, FUCA1, FUS, FUZ, GAA, GAN, GARS1, GATA1, GBE1, GDAP1, GFPT1, GHR, GJB1, GLB1, GLE1, GNAS, GNE, GNPTAB, GPC3, H19,
HEXB, HMGA2, HNRNPDL, HRAS, HSPB1, HSPB3, HSPB8, HSPG2, HYCC1, IDS, IGHMBP2, INF2, INPP5E, INSR, ITGA7, KCNQ1OT1, KDM5C, KIF1A, KIF1B, KIF1C, LAMP2, LARGE1, LEMD3, LITAF, LMNA,
LMX1B, LRSAM1, MAFB, MAMLD1, MAN2B1, MCCC2, MECP2, MED25, MFN2, MGME1, MPZ, MRE11, MSTN, MT-ATP8, MT-CO1, MT-CO2, MT-CO3, MT-ND1, MT-ND4, MT-ND5, MT-ND6, MT-TF, MT-TH, MT-TL1, MT-TQ,
MT-TS1, MT-TS2, MT-TW, MTAP, MTM1, MTMR2, MTRFR, MYH14, MYH7, MYOT, NAGA, NALCN, NBN, NDE1, NDRG1, NDUFA1, NDUFA11, NDUFAF1, NDUFAF2, NDUFAF3, NDUFAF4, NDUFAF5, NDUFB3, NDUFB9, NDUFS1,
NDUFS2, NDUFS3, NDUFS4, NDUFS6, NDUFV1, NDUFV2, NEFL, NEU1, NLRP3, NSD1, NSDHL, NUBPL, OGDH, PABPN1, PAX8, PDE11A, PDE8B, PEX1, PEX10, PEX11B, PEX12, PEX13, PEX14, PEX16, PEX19,
PEX2, PEX26, PEX3, PEX5, PEX6, PEX7, PFKM, PFN1, PHF6, PHGDH, PHKA1, PHYH, PIEZO2, PIK3R2, PIP5K1C, PLEC, PLEKHG5, PLIN1, PLOD3, PLP1, PMP22, PNKP, PNPLA6, PNPT1, POLG,
POMGNT1, POMGNT2, POMK, POMT1, POMT2, POU1F1, PRKAR1A, PRPS1, PRX, PSAT1, PSMB8, PTEN, PUS1, RAB7A, RAPSN, RASA1, RBM28, RBM8A, REEP1, RETREG1, ROR2, RPS6KA3, RRM2B, RXYLT1, RYR1,
SACS, SALL4, SBF2, SCN4A, SCN9A, SELENON, SEPTIN9, SETBP1, SETX, SFXN4, SGCA, SGCB, SGCD, SGCG, SH3TC2, SHOX, SIGMAR1, SIL1, SLC12A6, SLC16A2, SLC25A19, SLC25A4, SLC33A1, SLC39A13, SLC46A1,
SLC52A2, SLC52A3, SLC5A5, SLC5A7, SLC7A7, SLC9A6, SMAD4, SMCHD1, SMN1, SNIP1, SNX10, SOD1, SOX10, SPART, SPG11, SPTLC1, STAC3, SUCLA2, SUCLG1, SYNE1, SYNE2, TARDBP, TBX3, TBX5, TCAP,
TCIRG1, TDP1, TFG, TGFB1, THRA, TIA1, TIMM8A, TK2, TMEM43, TNFSF11, TNNT1, TNXB, TPI1, TPM2, TPM3, TRAF3IP2, TRIM32, TRPV4, TSHB, TTC19, TTN, TTPA, TYMP, UBE3A, VANGL1,
VAPB, VCP, VIPAS39, VLDLR, VPS13A, VPS33B, VRK1, WDR81, WNK1, WNT5A, WRN, YARS1, YARS2, ZBTB20, ZC4H2, ZEB2, ZFYVE26

Gene set: abnormality of muscle size
Abnormalities of the overall muscle bulk based on clinical observation. (Human Phenotype Ontology, HP_0030236)
Link: http://compbio.charite.de/hpoweb/showterm?id=HP:0030236
